Organism: Homo sapiens
Source: Enrichr library huMAP
Set type: proteins that physically interact with the named protein or belong to its complex
Resource: http://proteincomplexes.org/

Genes (18):
MED14 MED15 MED23 MED7 MED17 MED25 MED16 MED29 MED6 MED27 MED20 MED4 MED22 MED9 MED31 MED12 MED26 MED13

Gene list: MED18
